Organism: Homo sapiens
Source: Enrichr library ARCHS4 TFs Coexp
Set type: genes whose expression correlates most with the named gene across public RNA-seq samples
Resource: http://amp.pharm.mssm.edu/archs4

Genes (299):
PARP4P1, NPAP1, ZNF714, STYX, SYNJ2BP, MRPL44, DYNC2LI1, RP11-586D19.1, SPECC1L-ADORA2A, MARCKS, RPL7P41, GPR155, DNAJB1P1, CDRT15, SDCBP, CTDSPL2, KB-1980E6.2, DDX5, CTD-2666L21.1, CGAS, AC079807.3, SCAPER, LEMD3, MDS2, STRADA,
PRPF39, ZNF770, ZNF713, GNRHR2P1, TSC22D2, RP11-510I21.1, ZNF271P, ZC3H8, XXBAC-BPG248L24.12, TOX3, ZNF90P2, TRMT10A, HARBI1, PTGDR, HSPA8P5, ZNF626, RP11-612J15.3, AMFR, CTD-2521M24.4, MOB3B, RNF168, RP11-64K7.1, PIK3CA, RP11-221H10.2, PIGO,
MTERF3, POLR1G, ASTE1, TPM4P1, IFT80, AC005176.2, SLFN12L, AC073551.1, HNRNPA1P53, RBM39, DYRK2, C3orf49, TMEM213, CENPCP1, FTLP6, ZNF253, TSPAN6, C14orf39, KRT18P34, RRN3P1, RP11-217O12.1, LGALS17A, SMC5, HMGB1P4, RRN3P2,
RP1-179N16.3, POU5F2, WASHC2EP, METTL17, MORF4L1, C9orf72, NFKBIA, SAR1A, CPSF4L, RP3-419C19.3, BCL2L14, TRNAU1AP, SPDYA, ARRDC3, TRAFD1, HLA-DRB8, UBE2Q2P2, HCG4B, NUDT16L2P, RANBP6, WSB1, TMEM68, AC156455.2, P2RX5-TAX1BP3, MOGAT3,
ZNF280B, ALKBH1, CTB-88F18.3, RO60, PCDHGA8, SDHAF4, ST13P6, SNW1, CATSPERE, KBTBD2, PYM1, TRMT10B, CEACAM22P, SPAAR, AP006285.1, C1GALT1C1, NUCLEOLINP1, RPL7AP7, MTND1P10, WDR48, SOX4, CTD-2245F17.3, AC008565.1, FRG2C, SLX4IP,
SLC30A7, ZNF451, AP006285.2, SLITRK2, ATAD5, RP11-328C8.2, HNRNPA1P64, RP5-961K14.2, MBIP, ZNF140, RBM48, TCF24, MRPS31P5, C2orf92, ZNF644, KLHL28, ZNF680, HMGB1P26, HAT1, MRPS14, ZFP37, RP11-80H18.3, PPIAP14, ACTG1P9, CCDC121,
RHBG, RP11-318G8.2, TMSB10P1, FERRY3, SMAD5, UCKL1, ZNF169, CD40LG, PGAM4, ZNF766, KLHL27, ZNF780B, RPL21P110, RP6-218J18.2, IPO8P1, ZNF730, RIMKLB, WDR73, ZNF426, MTPAP, CYP4F62P, TIPE3, WBP2NL, USP39, SRARP,
TNFRSF10A, BOLL, ALKBH8, GAGE12B, TMEM232, CHRNB4, MTHFD1P1, BCAS2, KLRC1, EARS2, RP11-162G10.1, APOOL, ACVR2A, ZNF681, C6orf62, HNRNPKP3, VWA7, ZNF93, ZFP82, GPR65, RP5-1000K24.2, AC104651.2, PLEKHF1, GON7, SRSF3,
TAF1A, PARP4P2, TRMT61B, TTC9C, ZNF570, SEPTIN7, PAIP2, RP11-259F16.3, KRIT1, MTCYBP22, YPEL1, RBKS, MTND4P30, DCLRE1C, SRP9, SKP1, OR7D2, FAM86C2P, SIGLEC7, RP4-641G12.4, RP11-347J14.4, RP11-339B9.1, CENPC, KANSL2, TEX13C,
MAGT1, RANBP17, CNOT7, AIG1, SH2D1B, ID2, CSTF3, ADNP, EIF4A2P3, MTO1, RP11-307A17.2, PPP2R3C, ARB2A, ZNF211, DPYSL2, ZNF347, RP11-570L14.1, AC016582.2, ST13P4, GMNC, RP11-466F5.6, ZNF682, RSPRY1, SMURF2, RP11-687F6.4,
CTC-412M14.5, HYI, ZNF665, GTF2E1, RIC3, RP11-355K23B.1, ZNF558, RP11-251G23.2, PDILT, PBOV1, CCR6, ZNF287, FZD3, CTD-2410N18.5, IFT81, ATG12, ACYP2, ZNF83, POLR1E, ZNF716, RICTOR, ZNF43, CTD-2521M24.13, WTAP, RP11-686G8.1,
MTRF1, GLRX2, ZNF227, C8orf33, TYW5, LRIG2, RAB27B, STMN1, CALM2, MFSD11, CDRT15P1, BAZ2B, CD300LD, SCML4, RP11-310N16.1, RAX2, ZDHHC15, AC110926.4, ZNF84, AL691477.1, SRSF7, RP11-270M14.1, LYSMD2, ZNF737

Gene list: ZNF14 human tf ARCHS4 coexpression
